# episodic ataxia type 1

Organism: Xenopus laevis
Source: Alliance of Genome Resources disease annotations
Evidence codes: IEA electronic annotation

An episodic ataxia that is characterized by periodic ataxia and frequent myokymic discharges, and has material basis in autosomal dominant inheritance of mutation in the potassium channel gene KCNA1.

Associated genes (2):
- kcna1.S (potassium channel, voltage gated shaker related subfamily A, member 1 S homeolog): implicated via orthology, IEA based on KCNA1 (Hsa)
- kcna1.L (potassium channel, voltage gated shaker related subfamily A, member 1 L homeolog): implicated via orthology, IEA based on KCNA1 (Hsa)

Identifier: DOID:0050989
Synonyms: AEM; AEMK; EA1; EAM; episodic ataxia with myokymia; hereditary paroxysmal ataxia with neuromyotonia
Parent terms: is a Myokymia; is a episodic ataxia
